regulation of ubiquinone biosynthetic process
Danio rerio, Gene Ontology annotations

Any process that modulates the frequency, rate or extent of ubiquinone biosynthesis. Ubiquinone biosynthesis consists of the chemical reactions and pathways resulting in the formation of ubiquinone, a lipid-soluble electron-transporting coenzyme.

Identifier: GO:0010795
Parent terms: is a regulation of ketone biosynthetic process
Regulates: regulates ubiquinone biosynthetic process
Aspect: biological process
Evidence codes: IBA biological aspect of ancestor

Genes annotated directly (1):
- pptc7a (protein phosphatase targeting COQ7 a): involved in, IBA
